Organism: Homo sapiens
Source: Harmonizome dataset DisGeNET Gene-Phenotype Associations
Set type: phenotype
Association: gene-phenotype associations curated from genetic association studies
Measurement: genetic association by data aggregation from genome-wide association and other genetic association studies

Genes (14):
CCL11, PLA2G7, CD14, TNF, IL4R, CCL5, MS4A2, IL10, IL13, IL4, FCER2, IL33, IL18, DHODH

Gene set: Immediate Hypersensitivity
Link: https://www.disgenet.org/browser/0/1/0/C0020523
